Organism: Gallus gallus
Source: Gene Ontology annotations
Aspect: biological process
Evidence codes: IEA electronic annotation

Genes annotated directly (1):
- ARG2 (arginase 2): involved in, IEA

GO term: negative regulation of CD4-positive, alpha-beta T cell proliferation
Any process that stops, prevents or reduces the frequency, rate or extent of CD4-positive, alpha-beta T cell proliferation.
Identifier: GO:2000562
Parent terms: is a negative regulation of alpha-beta T cell proliferation; is a negative regulation of CD4-positive, alpha-beta T cell activation; is a regulation of CD4-positive, alpha-beta T cell proliferation
Regulates: negatively regulates CD4-positive, alpha-beta T cell proliferation
